Organism: Mus musculus
Source: Rat Genome Database disease ontology annotations
Evidence codes: IAGP association of genotype and phenotype; ISO sequence orthology

Genes annotated directly (3):
- Gne (glucosamine (UDP-N-acetyl)-2-epimerase/N-acetylmannosamine kinase): ISO from CTD; ISO from OMIM; ISO from ClinVar PMID:10330343
- Rag2 (recombination activating gene 2): ISO from ClinVar PMID:25741868
- Slc17a5 (solute carrier family 17 (anion/sugar transporter), member 5): IAGP from MouseDO; ISO from CTD; ISO from OMIM; 3 more

Disease: sialuria
A lysosomal storage disease characterized by increased sialic acid in the urine.
Identifier: DOID:3659
Synonyms: Finnish Type Sialuria; Finnish type sialurias; NSD; Salla Disease; SD; Sialic Acid Storage Disease
Parent terms: is a Lysosomal Storage Diseases, Nervous System
Child terms with annotated genes: Free Sialic Acid Storage Disease (1); French Type Sialuria (1); Infantile Sialic Storage Disease (1)
